Organism: Mus musculus
Source: Gene Ontology annotations (part 4 of 4)
Aspect: biological process
Evidence codes: EXP inferred from experiment; IBA biological aspect of ancestor; IC inferred by curator; IDA direct assay; IEA electronic annotation; IEP expression pattern; IGI genetic interaction; IMP mutant phenotype; IPI physical interaction; ISA sequence alignment; ISO sequence orthology; ISS sequence or structural similarity; NAS non-traceable author statement; TAS traceable author statement

Genes annotated directly, continued:
- Sox4 (SRY (sex determining region Y)-box 4): acts upstream of or within, ISO PMID:9632656 | involved in, IDA PMID:18403418; IDA PMID:18505825; ISS; IBA; 2 more
- Sox5: acts upstream of or within, IGI with Sox6 (has input Col2a1) PMID:9755172; IGI with Sox9 (has input Col2a1) PMID:9755172; IDA PMID:20668334
- Sox6 (SRY (sex determining region Y)-box 6): acts upstream of or within, IGI with Sox5 (has input Col2a1) PMID:9755172; IGI with Sox9 (has input Col2a1) PMID:9755172
- Sox8: acts upstream of or within, IDA PMID:10684944; IDA PMID:12732652; IDA (has input Mbp) PMID:15102707; IDA (has input Pmv1) PMID:15102707; 1 more | involved in, IEA; ISO
- Sox9: acts upstream of or within, IDA PMID:12381733; IDA PMID:12732652; IDA (has input Vnn1) PMID:15590666; IDA (positively regulates transcription by RNA polymerase II) PMID:17644814; 8 more | involved in, IDA PMID:17525254; IMP PMID:20940257; IMP (has input Pik3ca) PMID:21367821; IGI with Notch1 (occurs in aortic valve; has input Col2a1) PMID:22110751; 2 more
- Sp1: acts upstream of or within, IDA (has input Col1a1) PMID:1524678; IGI with Msx3 (has input Msx1) PMID:15663180 | involved in, IDA (has input Bace1) PMID:14701757; IMP PMID:21029371; ISO
- Sp7: involved in, IDA (has input Col1a1) PMID:16041384; IDA PMID:30026585; IEA; ISO
- Spag8: acts upstream of or within, IGI with Fhl5 PMID:20488182; IGI with Crem PMID:20488182
- Spdef: acts upstream of or within, IDA (has input Sftpa1) PMID:17347682; IGI with Nkx2-1 (has input Sox17) PMID:17347682; IGI with Nkx2-1 (has input Sftpa1) PMID:17347682; IGI with Nkx2-1 (has input Foxj1) PMID:17347682; 18 more
- Spi1: involved in, IDA PMID:15304486; IDA (has input NCBI_Gene:1513) PMID:15304486; IGI with Irf4 (has input Itgax; occurs in myeloid dendritic cell) PMID:28338898; IMP (has input Itgax; occurs in myeloid dendritic cell) PMID:28338898; 8 more
- Spic: acts upstream of or within, IGI with Elf3 PMID:16630543; IGI with Etv2 PMID:16630543 | involved in, IMP PMID:12749910
- Spz1: involved in, IDA (has input Tsga8) PMID:30541061
- Sra1: acts upstream of or within, IDA PMID:15327771
- Srebf1: acts upstream of or within, IDA (has input Srebf1) PMID:14654692; IDA (has input Fas) PMID:14654692; IDA (positively regulates transcription by RNA polymerase II; has input Sytl4) PMID:16890542; IDA (has input Srebf1) PMID:17074803; 2 more | involved in, ISO; IEA
- Srebf2 (sterol regulatory element binding factor 2): acts upstream of or within, IDA (has input Sytl4) PMID:16890542; ISO | involved in, IBA; ISO
- Srf: acts upstream of or within, IDA (has input Mylk) PMID:11278942; IMP (positively regulates transcription by RNA polymerase II; has input Srf) PMID:15929941; IGI with Gata6 (has input Sftpb) PMID:16510470; IGI with Gata6 (has input Sftpc) PMID:16510470; 9 more | involved in, IDA PMID:12732141; IDA (part of cardiac muscle cell myoblast differentiation) PMID:19783823; IDA PMID:24732378; IEA; 2 more
- Ssbp3: acts upstream of or within, IGI with Lmo4 PMID:19323994; IGI with Ldb1 PMID:19323994; IGI with Gata2 PMID:19323994; IGI with Tal1 PMID:19323994 | involved in, IDA PMID:15857913; IBA
- Stat3 (signal transducer and activator of transcription 3): acts upstream of or within, IDA PMID:15096606; IDA PMID:15659653; IGI with Lif (positively regulates transcription by RNA polymerase II; has input Nanog) PMID:16801560; IDA (has input Il17a) PMID:19666510; 2 more | involved in, IDA PMID:19538478; IMP PMID:30224457; ISO
- Stat4: acts upstream of or within, IDA (has input Il17a) PMID:19666510 | involved in, IMP (has input Ifng) PMID:23772023
- Stat5a: acts upstream of or within, IGI with Stat5b (positively regulates transcription by RNA polymerase II) PMID:10485657; IGI with Stat5b (positively regulates transcription by RNA polymerase II) PMID:10652277; IDA (has input Gata3) PMID:19666510; IMP (positively regulates transcription by RNA polymerase II) PMID:9630227 | involved in, IMP (has input Rarb) PMID:12393611
- Stat5b: acts upstream of or within, IGI with Stat5a (positively regulates transcription by RNA polymerase II) PMID:10485657; IGI with Stat5a (positively regulates transcription by RNA polymerase II) PMID:10652277; IDA PMID:19666510; IMP (positively regulates transcription by RNA polymerase II) PMID:9630227 | involved in, IDA PMID:20639532; IDA PMID:21106534
- Stat6: acts upstream of or within, IMP (has input Ecm1) PMID:21217760; IGI with Il4 PMID:9110977 | involved in, ISO; IEA
- Sting1 (stimulator of interferon response cGAMP interactor 1): acts upstream of or within, IDA (has input Ifnb1) PMID:21892174 | involved in, IEA; ISO
- Stra8: involved in, IDA PMID:19805549
- Sumo2 (small ubiquitin-like modifier 2): acts upstream of or within, IGI with Nkx2-5 (has input Nppa) PMID:21931855
- Supt20: acts upstream of or within, IGI with Gcg (occurs in liver; has input G6pc1) PMID:24051374
- T (brachyury, T-box transcription factor T): acts upstream of or within, IGI with Lif (positively regulates transcription by RNA polymerase II; has input Nanog) PMID:16801560 | involved in, IMP (part of cardiac muscle cell myoblast differentiation) PMID:21632880; ISO
- Taf9: involved in, IMP PMID:19251649; ISO
- Tal1: acts upstream of or within, IGI with Tcf3 PMID:15314159; IGI with Ldb1 PMID:18184866; IGI with Gata2 PMID:18184866; IGI with Tcf3 PMID:18184866; 6 more | involved in, IEA; ISO
- Tbl1x: involved in, IMP PMID:16127449
- Tbl1xr1: involved in, IMP PMID:16127449; IEA; ISO
- Tbr1: acts upstream of or within, IDA (has input Fgf4) PMID:15584924; IDA (has input Grin2b) PMID:15584924; IDA (has input Il7r) PMID:15584924; IGI with Cask PMID:15584924
- Tbx1: acts upstream of or within, IGI with Nkx2-5 (has input Pitx2) PMID:16556915; IGI with Ash2l PMID:20463296 | involved in, IDA PMID:16556915; IMP PMID:20122914; IDA PMID:21177346
- Tbx19: acts upstream of or within, IDA PMID:11447259; IGI with Pou1f1 PMID:11447259 | involved in, IDA (has input NCBI_Gene:24664) PMID:11290323
- Tbx2 (T-box 2): involved in, IMP PMID:11867218; IDA (part of response to retinoic acid; has input Tgfb2) PMID:22186728; IMP (has input Ccnd1; part of melanocyte proliferation) PMID:26486273
- Tbx20: involved in, IDA PMID:14550786
- Tbx21: involved in, IDA (has input Ifng) PMID:10761931
- Tbx5: acts upstream of or within, IGI with Sall4 PMID:16380715; IGI with Nkx2-5 (positively regulates transcription by RNA polymerase II; has input Id2) PMID:17604724; IMP (occurs in cardiac muscle cell; has input Tnnt2; has input Tnni2; has input Myh7) PMID:24565863 | involved in, IDA (has input Scn5a; occurs in His-Purkinje system; causally upstream of cell-cell signaling; has input Scn5a; causally upstream of regulation of atrial cardiac muscle cell membrane depolarization) PMID:22728936; ISS; IEA; ISO
- Tbx6: acts upstream of or within, IDA (has input Msgn1) PMID:21750544
- Tcea1: acts upstream of or within, IDA (has input Bcl2l1) PMID:16581793
- Tcf15: involved in, IDA PMID:15226298; IDA (has input Scx) PMID:18361414
- Tcf20: acts upstream of or within, IDA PMID:7760812; IDA PMID:10849425; IDA PMID:10995766 | involved in, IDA (has input NCBI_Gene:4314) PMID:7760812; IBA
- Tcf21: involved in, IDA PMID:9545526
- Tcf3: acts upstream of or within, IGI with Lmo1 PMID:10373552; IGI with Tal1 PMID:10373552; IDA PMID:15121856; IGI with Tal1 PMID:15314159; 20 more | involved in, IDA (has input Igh) PMID:12200424; IMP (has input Cd79a) PMID:12446773; IDA PMID:15226298; IDA (has input Scx) PMID:18361414; 4 more
- Tcf4: involved in, IMP PMID:25620640; IDA PMID:8978694; ISO
- Tcf7l1: acts upstream of or within, IDA (positively regulates transcription by RNA polymerase II; has input Bmp4) PMID:15907834; IDA (positively regulates transcription by RNA polymerase II; has input Mycn) PMID:15907834
- Tcf7l2: acts upstream of or within, IGI with Ctnnb1 (has input Defa1) PMID:15778706; IGI with Ctnnb1 (has input Defa5) PMID:15778706; IDA PMID:20044351; IDA PMID:23260145; 1 more | involved in, IDA (has input Npnt) PMID:21335239; ISO; IEA
- Tead1: acts upstream of or within, IGI with Yap1 PMID:16207754; IMP PMID:17689488 | involved in, IDA PMID:11358867; ISO
- Tead2: acts upstream of or within, IDA (positively regulates transcription by RNA polymerase II; has input Pax3) PMID:14736747; IGI with Yap1 PMID:16207754; IDA PMID:21385842; IDA PMID:9502435
- Tead3: acts upstream of or within, IGI with Yap1 PMID:16207754; IDA PMID:9502435 | involved in, IEA
- Tead4: acts upstream of or within, IGI with Yap1 PMID:16207754; IMP PMID:22529382 | involved in, IDA PMID:16207754
- Tef (thyrotroph embryonic factor): acts upstream of or within, IDA PMID:1916262 | involved in, IBA; ISO
- Tet1: involved in, IMP PMID:23352454; IBA; ISO
- Tet2: involved in, IMP PMID:23353889; IBA; IEA; ISO
- Tfap2a: acts upstream of or within, IDA (has input Hoxa2) PMID:10068641; IDA (positively regulates transcription by RNA polymerase II) PMID:11694877; IDA PMID:7555706 | involved in, IDA PMID:19750005; IDA PMID:9858544; IBA; ISO; 1 more
- Tfap2b: acts upstream of or within, IDA (positively regulates transcription by RNA polymerase II) PMID:11694877; IDA (positively regulates transcription by RNA polymerase II) PMID:7555706 | involved in, IMP (has input Bmp2) PMID:21829553; IBA; IEA; ISO
- Tfap2c: acts upstream of or within, IDA PMID:10068641; IDA (positively regulates transcription by RNA polymerase II) PMID:11694877; IDA PMID:19749747; IDA PMID:8349681 | involved in, IBA; IEA; ISO
- Tfap2d: acts upstream of or within, IDA (positively regulates transcription by RNA polymerase II; has input Pou4f3) PMID:21858141; IDA (positively regulates transcription by RNA polymerase II; has input Bhlhe23) PMID:21858141 | involved in, IBA; IEA
- Tfap2e: acts upstream of or within, IDA PMID:14572467 | involved in, IBA; IEA
- Tfap4: acts upstream of or within, IMP (has input Casp9) PMID:15944155
- Tfcp2: involved in, IDA (has input Bmp4) PMID:15232220; IBA; IEA; ISO
- Tfdp1: acts upstream of or within, IGI with E2f1 PMID:7797074; IGI with E2f4 PMID:7797074 | involved in, IEA
- Tfe3: involved in, IDA PMID:16936731; IDA PMID:20713358; ISO
- Tfeb: involved in, IDA PMID:16936731; IEA; ISO
- Tgfb1: acts upstream of or within, IDA (has input Smad7) PMID:15990875; IGI with Smad2 (has input Mixl1) PMID:17568773; IGI with Foxh1 (has input Mixl1) PMID:17568773; IGI with Smad4 (has input Mixl1) PMID:17568773; 4 more | involved in, IEA; ISO
- Tgfb3: acts upstream of or within, IGI with Smad2 (has input MGI:MGI:3616404) PMID:17159989; IGI with Smad3 (has input MGI:MGI:3616404) PMID:17159989; IGI with Hipk2 (has input MGI:MGI:3616404) PMID:17159989; IGI with Smad4 (has input MGI:MGI:3616404) PMID:17159989
- Thra: acts upstream of or within, IDA PMID:15340084 | involved in, IMP (has input Sfrp2; causally upstream of positive regulation of canonical Wnt signaling pathway) PMID:19001373; IDA PMID:8910441; IBA; ISO
- Thrb: acts upstream of or within, IGI with Nr2e3 (has input Opn1mw) PMID:12407160 | involved in, IBA; IEA; ISO
- Tlr2 (toll-like receptor 2): acts upstream of or within, ISO | involved in, IDA PMID:15356140
- Tlr3: involved in, IDA PMID:15356140; IGI with Tlr7 (part of MAPK cascade; part of JNK cascade; part of cellular response to virus; has input Il23a) PMID:18802055
- Tlr4 (toll-like receptor 4): acts upstream of or within, ISO (part of positive regulation of canonical NF-kappaB signal transduction) | involved in, IDA PMID:15356140
- Tlr7: involved in, IGI with Tlr3 (part of MAPK cascade; part of JNK cascade; part of cellular response to virus; has input Il23a) PMID:18802055
- Tlr9: involved in, IDA PMID:15356140
- Tlx1: acts upstream of or within, IDA PMID:15944191
- Tmprss6: involved in, IMP (has input Bmp6; occurs in hepatocyte; occurs in Kupffer cell; has input Bmp6; occurs in endothelial cell of hepatic sinusoid) PMID:25860887
- Tnf: acts upstream of or within, IDA PMID:17670746; IGI with Ifng PMID:18025219; IDA (has input Ccl2) PMID:19404405; IDA PMID:9305915; 1 more | involved in, ISO; IEA
- Tnfrsf1a: acts upstream of or within, IMP (positively regulates transcription by RNA polymerase II) PMID:11588035 | involved in, IEA; ISO
- Tnfsf11: acts upstream of, ISO
- Tnfsf8: acts upstream of or within, IDA PMID:16177108; IMP PMID:16177108
- Tnip1: involved in, IMP PMID:22011580
- Top2a (topoisomerase (DNA) II alpha): acts upstream of or within, IMP PMID:1683482
- Tox: involved in, IMP PMID:15078895
- Tox3: involved in, ISS; IEA
- Tox4: involved in, IDA (part of positive regulation of gluconeogenesis) PMID:34914893
- Trp53: acts upstream of or within, IDA PMID:16098148; IDA (has input Ptprv) PMID:16107883; IDA PMID:19411634; IDA (has input Pmaip1) PMID:20368352; 8 more | involved in, IMP (has input Bbc3; part of intrinsic apoptotic signaling pathway in response to endoplasmic reticulum stress; has input Pmaip1; part of intrinsic apoptotic signaling pathway in response to endoplasmic reticulum stress) PMID:16407291; IBA; ISO; ISS (has input Lrp1; part of DNA damage response) PMID:30089260
- Trp63: acts upstream of or within, IMP (positively regulates transcription by RNA polymerase II; has input Dst) PMID:15982302; IMP (positively regulates transcription by RNA polymerase II; has input Tprg1) PMID:18256694; IMP (positively regulates transcription by RNA polymerase II; has input Dlx5) PMID:18326838; IMP (positively regulates transcription by RNA polymerase II; has input Dlx5; has input Dlx6; has input Perp; has input Dlx1) PMID:18326838; 13 more | involved in, ISS; IBA; IEA; ISO
- Tsc2: acts upstream of or within, IMP (positively regulates transcription by RNA polymerase II) PMID:23858058
- Tsc22d1: acts upstream of, IMP PMID:20713358
- Ttc5: acts upstream of or within, IGI with Trp53 PMID:22362889
- Tunar: acts upstream of or within, IGI with Nucleolin, Ptbp1, Hnrnpk (has input Nanog) PMID:24530304; IGI with Nucleolin, Ptbp1, Hnrnpk (has input Fgf4) PMID:24530304; IGI with Nucleolin, Ptbp1, Hnrnpk (has input Sox2) PMID:24530304
- Twist1: acts upstream of or within, IDA (has input Mir214) PMID:24011070; IDA (has input Dnm3os) PMID:24011070; IDA (has input Mir199a-2) PMID:24011070 | involved in, TAS PMID:11001584; IDA PMID:17893140; IDA PMID:20804746; IDA (has input RNAcentral:URS000075A31B_10090) PMID:24011070; 2 more
- Ube3a: acts upstream of or within, IGI with Ar PMID:16254014
- Ucn: involved in, IMP (has input Crhr2; occurs in lateral septal nucleus) PMID:12091910
- Usf1 (upstream transcription factor 1): involved in, IMP (part of glucose mediated signaling pathway; has input Fasn) PMID:9890958; IEA; ISO
- Usf2: involved in, IMP (part of glucose mediated signaling pathway; has input Fasn) PMID:9890958; ISO; IEA
- Usp16: involved in, IMP PMID:24034696
- Utf1: involved in, IDA PMID:9524124; IDA PMID:9748258; IMP PMID:9748258; ISO
- Vdr: involved in, IBA; IEA; ISS; ISO
- Vegfa: involved in, ISS; ISO; IEA
- Vgll2: acts upstream of or within, IDA PMID:12376544; IDA PMID:14762206
- Vsx2: acts upstream of or within, IDA PMID:15767664
- Wnt1: acts upstream of or within, IDA PMID:15574752; IGI with Pygo1 PMID:15574752; IGI with Bcl9 PMID:15574752; IGI with Bcl9l PMID:15574752; 1 more | involved in, IDA (has input Otx2; part of canonical Wnt signaling pathway; part of dopaminergic neuron differentiation; has input Pitx3; has input Lmx1a) PMID:19951692; NAS (has input En1; part of midbrain development; part of cerebellum development) PMID:8848044
- Wnt10b (WNT family member 10B): acts upstream of or within, IDA (has input Wnt10b) PMID:15673614; IDA (has input Myog) PMID:15673614; IDA (has input Dlx5) PMID:15728361; IDA (has input Sp7) PMID:15728361; 5 more
- Wnt2: acts upstream of or within, IDA (has input Gata6) PMID:20159597 | involved in, IEA; ISO
- Wnt3a: acts upstream of or within, IGI with Bcl9 (positively regulates transcription by RNA polymerase II; has input Axin2) PMID:19699733; IGI with Bcl9l (positively regulates transcription by RNA polymerase II; has input Axin2) PMID:19699733; IDA PMID:23740243 | involved in, IDA (has input Cacna1g; occurs in dorsal thalamus) PMID:20371816; NAS (has input Tert; occurs in embryonic stem cell) PMID:22723415; IEA; ISO
- Wt1: involved in, IDA (has input Sulf1) PMID:21719793; ISO; IEA | acts upstream of or within, IDA (has input Ntrk2) PMID:16264195
- Wwox: involved in, IDA PMID:19366691
- Wwp2: acts upstream of or within, IGI with Med25 (occurs in hypertrophic chondrocyte; positively regulates transcription by RNA polymerase II) PMID:21427722; IGI with Sox9 (occurs in hypertrophic chondrocyte; positively regulates transcription by RNA polymerase II) PMID:21427722
- Wwtr1: acts upstream of or within, IDA (has input Sftpc) PMID:14970209; IGI with Nkx2-1 (has input Sftpc) PMID:14970209; IGI with Runx2 PMID:16099986; IGI with Pax3 PMID:16300735 | involved in, IBA
- Xbp1 (X-box binding protein 1): acts upstream of or within, IDA PMID:23152784 | involved in, IMP PMID:10652269; IMP (has input Dnajb9; part of endoplasmic reticulum unfolded protein response; has input Dnajc3; part of endoplasmic reticulum unfolded protein response; has input Atf6) PMID:14559994; IDA PMID:18556558; IDA PMID:20348926; 4 more
- Yap1: acts upstream of or within, IGI with Tead1 PMID:16207754; IGI with Tead1 (has input Foxa2) PMID:16207754; IGI with Tead2 PMID:16207754; IGI with Tead2 (has input Foxa2) PMID:16207754; 6 more | involved in, IDA PMID:11358867; IBA; IEA; ISO
- Yes1: acts upstream of or within, IGI with Yap1 PMID:21385842; IGI with Tead2 PMID:21385842; IGI with Lif PMID:21385842
- Zbed3: involved in, IDA PMID:19141611; IBA
- Zbed4: involved in, IDA PMID:22693546
- Zbtb35: involved in, IMP PMID:20303951
- Zbtb7b: acts upstream of or within, IDA (has input Col1a1) PMID:7937772; IDA PMID:8702912
- Zbtb7c: acts upstream of or within, IDA PMID:22331133
- Zc3h12a: involved in, IDA PMID:19666473; IEA; ISO
- Zc4h2: acts upstream of or within, IGI with Rnf220 PMID:32094113; ISO PMID:32094113 | involved in, IBA
- Zcchc12: acts upstream of or within, IDA PMID:19416967
- Zeb1: acts upstream of or within, IDA (has input Tagln) PMID:16824956; IDA (has input Acta2) PMID:16824956; IGI with Srf (has input Acta2) PMID:16824956; IGI with Smad3 (has input Acta2) PMID:16824956; 1 more | involved in, ISO
- Zeb2: acts upstream of or within, IMP (has input Nin) PMID:25741725 | involved in, IMP (has input Mitf; has input Tyrp1; has input Tyr; has input Dct; has input Pmel) PMID:24769727; IEA; ISO
- Zfhx3: involved in, IMP (has input Pdgfrb; has input Itga8; has input Col3a1) PMID:20876357
- Zfp148: acts upstream of or within, IDA PMID:9030551
- Zfp212: involved in, IDA PMID:34815492; IMP PMID:34815492; IEA
- Zfp219: involved in, IDA PMID:20940257
- Zfp42: involved in, IMP (has input Socs3) PMID:18237746
- Zfp462: acts upstream of or within, IDA PMID:17353115
- Zfp609 (zinc finger protein 609): involved in, IDA PMID:23076336
- Zfpm1: acts upstream of or within, IDA (has input Nfe2) PMID:9230307 | involved in, IBA
- Zfpm2: acts upstream of or within, IGI with Gata4 (has input Epo) PMID:15766748; IGI with Rxra (has input Epo) PMID:15766748 | involved in, IBA; IEA; ISO
- Zglp1 (zinc finger, GATA-like protein 1): involved in, IDA PMID:32054698; IBA
- Zic1: involved in, IDA PMID:11053430
- Zic2: involved in, IDA PMID:11053430
- Zic3: acts upstream of or within, IDA (has input Nodal) PMID:16496285 | involved in, IDA PMID:11053430; IBA; IEA; ISO
- Zmiz1: acts upstream of or within, IMP (has input Fosl1) PMID:17967885 | involved in, ISS; IEA; ISO

Genes annotated directly: involved in, IEA; ISO (178):
Acvr2a, Ago2, Akna, Apex1, Arf4, Atf5, Bmal2, Bmp5, Bmpr1b, Bptf, Camk1, Ccdc62, Ccn1, Cd40, Cd81, Cdc73, Cdh13, Cdk8, Cdx4, Cebpe, Cops5, Crebrf, Crebzf, Csf3, Ctcf,
Ctcfl, Ctr9, Ddrgk1, Ddx17, Dvl2, Dvl3, E2f2, E2f3, E2f7, E2f8, Eaf2, Ecd, Elk3, Elk4, Epcam, Erg, Etv1, Etv5, F2rl1, Fadd, Fhod1, Foxd2, Foxj2, Foxj3, Foxk2,
Foxo4, Fstl3, Glmp, Gtf2a1, Gtf2f2, Gtf2i, H2az1, Hax1, Hdac1, Hinfp, Hoxa10, Hoxb2, Hoxb3, Hoxb7, Hoxc10, Hoxc11, Hoxd3, Hoxd8, Hras, Ier2, Il13, Il18, Ino80, Irf2, Irf2bpl,
Irf3, Irf6, Irf9, Itga6, Kdm4c, Klf10, Klf15, Klf7, Leo1, Lhx4, Litaf, Macc1, Maff, Mapk15, Mapk3, Mapk7, Mapkapk5, Meox2, Mettl23, Mllt10, Mmp12, Mzf1, Nampt, Nck2, Nfkbia,
Nfyb, Nhlh1, Nkx2-6, Nkx2-9, Nkx6-3, Nlrc5, Notch2, Npat, Nr2f2, Ogg1, Otx1, Paf1, Pfkm, Pgr, Phf8, Pid1, Pkd1, Pkd2, Plag1, Plpp3, Ppp3cb, Ppp3r1, Prdm2, Prkd1, Prkd2,
Prkdc, Prkn, Rax, Rfx5, Rfx7, Rfxap, Rgcc, Rgma, Rhoq, Rigi, Rnasel, Rnf20, Rnf40, Rps6ka3, Rps6ka4, Rps6ka5, Rreb1, Ruvbl2, Skap1, Slc9a1, Smarcb1, Sp3, Spib, St18, Supt4a,
Taf12, Taf7, Tbk1, Tbx3, Tfr2, Thap3, Tlx2, Tmf1, Tnks, Traf6, Triap1, Txk, Ube2e1, Uhrf1, Vezf1, Wbp2, Wnt5a, Wnt7a, Ybx1, Ywhab, Zbtb17, Zfp24, Zfp395, Zfp410, Zfp523,
Zfp639, Zfx, Zscan21

Genes annotated directly: involved in, IBA; IEA; ISO (16):
Mybl2 Trp53bp1 Hoxc4 Jup Ccnc Nfkb2 Nrip1 Atoh7 Pou2af1 Hoxb4 Kmt2d Ccnt2 Ccnt1 Hoxd4 Meis2 Sox18

Genes annotated directly: involved in, ISO (90):
Actn4 Acvr1b Ahr Akap8l Akt2 Atf6b Atf7 Bcl2l12 Bloc1s2 Caprin2 Cdc5l Cdc5lrt8 Cdc5lrt9 Cebpg Cebpz Coq7 Creb3 Csprs Cx3cl1 Cxcr3 Dab2 Deaf1 Drd3 Eef1d Egr4
Eif4a1 Elob Esr2 Ezh1 Fgfr1 Fosl1 Glp1r Gm7324 Hcfc1 Hdac2 Hdac5 Hdgf Helz2 Hif3a Hivep1 Hivep2 Ifi207 Ifnb1 Kat6b Klf6 Lmo7 Map3k1 Mavs Mbtps2 Met
Muc1 Mycs Nkrf Notch4 Nr2f1 Nr3c2 Nrf1 Pagr1a Parp1 Pfn1 Pin1 Pin1rt1 Preb Psmd9 Pten Ptprn Rapgef3 Rbck1 Rbmx Rps6ka1 Sall2 Sp100 Srcap Stat2 Strn3
Supt4b Tcea2 Tcerg1 Tcf12 Tfdp2 Tox2 Trerf1 Usf3 Xrcc6 Yy2 Zbtb18 Zbtb38 Zfp384 Zfp711 Zfp746

Genes annotated directly: involved in, IBA (40):
Ankrd23, Ascl3, Asxl3, Atoh8, Bclaf1, Bclaf3, Bhlhe22, Ccnk, Hoxa4, Kansl3, Kmt2c, Lpin3, Mcrs1, Med12l, Med19, Meis3, Neurod4, Nr1d1, Nr1d2, Nr1h5, Olig1, Olig2, Olig3, Pbx4, Pknox2,
Ppard, Pprc1, Ptma, Ptms, Ptov1, Relb, Smarcad1, Sox14, Sox3, Sox7, Sry, Ss18l1, Ssbp2, Taf3, Tex24

Genes annotated directly: involved in, ISO; IEA (23):
Arrb1, Brd8, Drd2, Edn1, Ets2, Exosc9, Fev, Fzd1, Gtf2a2, Kdm6a, Map2k5, Myt1l, Nelfa, Nelfe, P2ry1, Phox2a, S1pr1, Stk16, Supt5, Tfec, Yy1, Zfp143, Zfp292

Genes annotated directly: involved in, ISS; IEA; ISO (47):
- Actr2 (actin related protein 2)
- Actr3 (ARP3 actin-related protein 3)
- Arhgef2 (Rho/Rac guanine nucleotide exchange factor 2)
- Cdk12 (cyclin dependent kinase 12)
- Cdk13 (cyclin dependent kinase 13)
- Cdk7 (cyclin dependent kinase 7)
- Cdk9 (cyclin dependent kinase 9)
- Chd6 (chromodomain helicase DNA binding protein 6)
- Chd8 (chromodomain helicase DNA binding protein 8)
- Chp2 (calcineurin-like EF hand protein 2)
- Crlf3 (cytokine receptor-like factor 3)
- Dab2ip (disabled 2 interacting protein)
- Egfr (epidermal growth factor receptor)
- Ehf (ets homologous factor)
- Gal (galanin and GMAP prepropeptide)
- Galr1 (galanin receptor 1)
- Galr2 (galanin receptor 2)
- Galr3 (galanin receptor 3)
- Gdnf (glial cell line derived neurotrophic factor)
- Grhl1 (grainyhead like transcription factor 1)
- Hdac3 (histone deacetylase 3)
- Ier5 (immediate early response 5)
- Ikbkg (inhibitor of kappaB kinase gamma)
- Irf7 (interferon regulatory factor 7)
- Itgb1bp1 (integrin beta 1 binding protein 1)
- Jmjd6 (jumonji domain containing 6)
- Mical2 (microtubule associated monooxygenase, calponin and LIM domain containing 2)
- Nck1 (non-catalytic region of tyrosine kinase adaptor protein 1)
- Ncoa7 (nuclear receptor coactivator 7)
- Nkx3-1 (NK3 homeobox 1)
- Pelp1 (proline, glutamic acid and leucine rich protein 1)
- Pkp1 (plakophilin 1)
- Pomc (pro-opiomelanocortin-alpha)
- Ppp1r12a (protein phosphatase 1, regulatory subunit 12A)
- Rfx6 (regulatory factor X, 6)
- Ripk1 (receptor (TNFRSF)-interacting serine-threonine kinase 1)
- Rrp1b (ribosomal RNA processing 1B)
- Rtraf (RNA transcription, translation and transport factor)
- Setx (senataxin)
- Sfpq (splicing factor proline/glutamine rich (polypyrimidine tract binding protein associated))
- Tnip2 (TNFAIP3 interacting protein 2)
- Was (Wiskott-Aldrich syndrome)
- Wasl (WASP like actin nucleation promoting factor)
- Zbtb49 (zinc finger and BTB domain containing 49)
- Zfp263 (zinc finger protein 263)
- Zfp91 (zinc finger protein 91)
- Zmiz2 (zinc finger, MIZ-type containing 2)

Genes annotated directly: involved in, ISS; ISO (12):
Apbb2 Bcas3 Brd4 Ddx3x Foxd3 Foxr1 Hhex Plscr1 Rnf10 Rprd1b Spx Stat1

Genes annotated directly: involved in, ISS (6):
- Xcl1 (chemokine (C motif) ligand 1)
- Nme2 (NME/NM23 nucleoside diphosphate kinase 2)
- Cirsr (corepressor of RBPJ and splicing regulator)
- Pf4 (platelet factor 4)
- Mcidas (multiciliate differentiation and DNA synthesis associated cell cycle protein)
- Mkrn2 (makorin, ring finger protein, 2)

Genes annotated directly: acts upstream of or within, ISO (26):
Auts2, Bdnf, Ckap2, Csrp3, Dcn, Ddn, Eaf1, Fbxw7, Hsf2, Htatip2, Ifrd1, Il11, Med14, Med17, Med21, Med6, Npas2, Osm, Pcgf5, Prdm5, Rbx1, Senp1, Sirt6, Trim26, Usp5,
Vrk1

Genes annotated directly: involved in, IEA (48):
- Cited1 (Cbp/p300-interacting transactivator with Glu/Asp-rich carboxy-terminal domain 1)
- Duxf3 (double homeobox family member 3)
- Duxf4 (double homeobox family member 4)
- Dvl1 (dishevelled segment polarity protein 1)
- E2f5 (E2F transcription factor 5)
- Fezf2 (Fez family zinc finger 2)
- Gcm2 (glial cells missing homolog 2)
- Gfi1b (growth factor independent 1B)
- Gzf1 (GDNF-inducible zinc finger protein 1)
- Irx6 (Iroquois homeobox 6)
- Msgn1 (mesogenin 1)
- Myf6 (myogenic factor 6)
- Nkx2-4 (NK2 homeobox 4)
- Nr2e1 (nuclear receptor subfamily 2, group E, member 1)
- Ovol2 (ovo like zinc finger 2)
- P2rx2 (purinergic receptor P2X, ligand-gated ion channel, 2)
- Plscr1l1 (phospholipid scramblase 1 like 1)
- Plscr2 (phospholipid scramblase 2)
- Prdm12 (PR domain containing 12)
- Prdm16 (PR domain containing 16)
- Psmc3 (proteasome (prosome, macropain) 26S subunit, ATPase 3)
- Repin1 (replication initiator 1)
- Rhox1 (reproductive homeobox 1)
- Rhox2b (reproductive homeobox 2B)
- Rhox2c (reproductive homeobox 2C)
- Rhox2d (reproductive homeobox 2D)
- Rhox2f (reproductive homeobox 2F)
- Rhox2g (reproductive homeobox 2G)
- Rhox2h (reproductive homeobox 2H)
- Rhox3c (reproductive homeobox 3C)
- Rhox3f (reproductive homeobox 3F)
- Rhox3h (reproductive homeobox 3H)
- Rhox5 (reproductive homeobox 5)
- Rhox7a (reproductive homeobox 7A)
- Rhox7b (reproductive homeobox 7B)
- Rps3 (ribosomal protein S3)
- Tfcp2l1 (transcription factor CP2-like 1)
- Thap11 (THAP domain containing 11)
- Ubp1 (upstream binding protein 1)
- Zfat (zinc finger and AT hook domain containing)
- Zfp276 (zinc finger protein (C2H2 type) 276)
- Zfp358 (zinc finger protein 358)
- Zfp580 (zinc finger protein 580)
- Zfp593 (zinc finger protein 593)
- Zfp628 (zinc finger protein 628)
- Zfp692 (zinc finger protein 692)
- Zfp930 (zinc finger protein 930)
- Zscan2 (zinc finger and SCAN domain containing 2)

Genes annotated directly: involved in, IBA; ISO (12):
Abhd14b, Casz1, Gmeb2, Hnf4g, Mlxip, Ncoa6, Nr1i3, Nr2c2, Prdm10, Rel, Smarca2, Ss18

Genes annotated directly: involved in, ISS; IBA; ISO (5):
Smarca1, Chuk, Ikbkb, Dhx9, Asxl2

Genes annotated directly: involved in, ISS; IBA; IEA; ISO (6):
Zfp750, Mysm1, Trp73, Ppargc1b, Hlf, Tet3

Genes annotated directly: acts upstream of or within, ISO | involved in, IBA (4):
- Dcaf6 (DDB1 and CUL4 associated factor 6)
- Med12 (mediator complex subunit 12)
- Med13 (mediator complex subunit 13)
- Thrap3 (thyroid hormone receptor associated protein 3)

Complexes and other annotated entities (17):
- B-WICH chromatin remodelling complex: involved in, NAS PMID:26044184
- beta1-catenin - LEF1 complex: involved in, IDA PMID:16936075
- bZIP transcription factor complex, Atf1-Atf4: involved in, IDA PMID:12871976
- c-Myb-C/EBPbeta complex: involved in, EXP PMID:11792321
- PPARgamma-NCOA2 activated nuclear receptor complex: involved in, ISS
- PXR-NCOA1 activated nuclear receptor complex: involved in, NAS PMID:12909012
- RARalpha-NCOA1 activated retinoic acid receptor complex: involved in, ISS
- RXRalpha-LXRbeta nuclear hormone receptor complex: involved in, ISS
- RXRalpha-NCOA1 activated retinoic acid receptor complex: involved in, ISS
- RXRalpha-PXR nuclear receptor complex: involved in, NAS PMID:23602807
- RXRalpha-RXRalpha retinoic acid receptor complex: involved in, IDA PMID:1312497
- RXRalpha-TRalpha nuclear hormone receptor complex: involved in, IDA PMID:8910441
- RXRbeta-LXRalpha nuclear hormone receptor complex: involved in, ISS
- RXRbeta-LXRbeta nuclear hormone receptor complex: involved in, ISS
- RXRbeta-VDR nuclear hormone receptor complex: involved in, ISS
- SMARCA3 - Annexin A2 - S100-A10 complex: involved in, IDA PMID:23415230
- YAP1-TEAD1 transcription factor complex: involved in, IDA PMID:11358867

Further genes annotated to more specific terms (55):
Ncbp1, Ncbp2, Zmynd8, Paxip1, Kat8, Med23, Ppp1r10, Med4, Aff1, Taf1, Btbd18, Med27, Taf11, Med7, Med8, Znhit1, Taf5, Taf4, Med29, Ppp1ca, Tbp, Larp7, Taf13, Taf10, Rbm15,
Map2k1, Wdr82, Med15, Mepce, Xpa, Med26, Cbx7, Med22, Med11, Med16, Eapp, Taf2, Med9, Ell, Med30, Med24, Pwwp2a, Ell2, Med20, Med31, Taf6, Sub1, Pwwp2b, Cand1, Taf8,
Med28, Taf4b, Psmc6, Med18, Ercc1

GO term: positive regulation of transcription by RNA polymerase II
Any process that activates or increases the frequency, rate or extent of transcription from an RNA polymerase II promoter.
Identifier: GO:0045944
Synonyms: activation of transcription from RNA polymerase II promoter; positive regulation of transcription from Pol II promoter; positive regulation of transcription from RNA polymerase II promoter; stimulation of transcription from RNA polymerase II promoter; up regulation of transcription from RNA polymerase II promoter; up-regulation of transcription from RNA polymerase II promoter
Parent terms: is a regulation of transcription by RNA polymerase II; is a positive regulation of DNA-templated transcription
Regulates: positively regulates transcription by RNA polymerase II
Child terms with annotated genes: carbon catabolite activation of transcription from RNA polymerase II promoter (1); positive regulation of transcription of Notch receptor target (6); positive regulation of transcription elongation by RNA polymerase II (58); positive regulation of transcription initiation by RNA polymerase II (69); positive regulation of snRNA transcription by RNA polymerase II (3)
